GO term: negative regulation of homotypic cell-cell adhesion
Species: Mus musculus
Database: Gene Ontology annotations
Description: Any process that stops, prevents, or reduces the frequency, rate, or extent of homotypic cell-cell adhesion.
Identifier: GO:0034111
Parent terms: is a negative regulation of cell-cell adhesion; is a regulation of homotypic cell-cell adhesion
Regulates: negatively regulates homotypic cell-cell adhesion
Child terms with annotated genes: negative regulation of erythrocyte aggregation (1); negative regulation of platelet aggregation (11)
Aspect: biological process
Evidence codes: IDA direct assay; IEA electronic annotation; ISO sequence orthology

Genes annotated directly (3):
- Ccm2l (cerebral cavernous malformation 2-like): acts upstream of or within, IDA (occurs in endothelial cell; negatively regulates homotypic cell-cell adhesion) PMID:22898778
- Map2k1 (mitogen-activated protein kinase kinase 1): involved in, ISO; IEA
- Zfp703 (zinc finger protein 703): involved in, IDA PMID:21317240

Further genes annotated to more specific terms (12):
- Adamts18 (ADAM metallopeptidase with thrombospondin type 1 motif 18)
- Alox12 (arachidonate 12-lipoxygenase)
- C1qtnf1 (C1q and tumor necrosis factor related protein 1)
- Cd24a (CD24a antigen)
- Cd9 (CD9 antigen)
- Ceacam1 (CEA cell adhesion molecule 1)
- Prkcd (protein kinase C, delta)
- Prkg1 (protein kinase, cGMP-dependent, type I)
- Serpine2 (serine (or cysteine) peptidase inhibitor, clade E, member 2)
- Sh2b3 (SH2B adaptor protein 3)
- Tmx1 (thioredoxin-related transmembrane protein 1)
- Ubash3b (ubiquitin associated and SH3 domain containing, B)
